# schneckenbecken dysplasia

Organism: Mus musculus
Source: Alliance of Genome Resources disease annotations
Evidence codes: IEA electronic annotation; TAS traceable author statement

An osteochondrodysplasia that is characterized by hypoplastic iliac bones, hypoplastic vertebral bodies, short ribs and broad long bones, prenatally lethal, has material basis in homozygous or compound heterozygous mutation in the SLC35D1 gene on chromosome 1p31.

Associated genes (1):
- Slc35d1 (solute carrier family 35 (UDP-glucuronic acid/UDP-N-acetylgalactosamine dual transporter), member D1): implicated, TAS (Slc35d1<tm1Hko>) PMID:17952091 | implicated via orthology, IEA based on SLC35D1 (Hsa)

Identifier: DOID:0050775
Synonyms: chondrodysplasia, lethal neonatal, with snail-like pelvis; SHNKND; SLC35D1-related disorder
Parent terms: is a osteochondrodysplasia
